Organism: Homo sapiens
Source: Harmonizome dataset Pathway Commons Protein-Protein Interactions
Set type: interacting protein
Association: protein-protein associations from low-throughput or high-throughput protein-protein interaction data
Measurement: association by data aggregation

Genes (32):
PLSCR1, PRKAR2A, GNAS, PRKAR2B, PRKAR1B, PRKACA, GNAL, BUD31, UBC, IQGAP1, GNAI3, PRKX, HNF4A, RAPGEF3, HCN2, XRCC6, PRKCD, GNAO1, HCN4, GNAZ, GNAI2, HCN3, PRKAR1A, GNAI1, PRKCE,
RAPGEF4, HCN1, PRKACG, AKAP5, EDNRA, PRKACB, EDN1

Gene list: ADCY7
adenylate cyclase 7. This gene encodes a membrane-bound adenylate cyclase that catalyses the formation of cyclic AMP from ATP and is inhibitable by calcium. The product of this gene is a member of the adenylyl cyclase class-4/guanylyl cyclase enzyme family that is characterized by the presence of twelve membrane-spanning domains in its sequences. Several transcript variants have been observed for this gene, but the full-length natures of only two have been determined so far. [provided by RefSeq, Oct 2013] (NCBI Entrez Gene Database, 113)
Link: http://www.ncbi.nlm.nih.gov/gene/113
